Organism: Mus musculus
Source: MSigDB 2026.2.Mm, GO biological process

Members (54):
Susd4, Pgc, Nod2, Clu, Gimap3, A2m, Cd37, Tnf, Mbl2, Gimap5, Il1b, Masp1, Il17a, Cd59b, Cfhr4, Cd5l, Fcer2a, Ptpn6, Ptprc, Cr1l, H2-DMa, Cd55, Ppp2r3c, Klk7, Ivl,
Zp3, Cd46, Ppl, Spns2, Camp, Cr2, Cfi, Zp3r, Cfh, Hpx, Phb1, Cd59a, Cd55b, Fcgr2b, Gata6, Lta, Evpl, Acod1, C1qbp, C4bp, Il17f, Serping1, C6, Cfp, Ccr7,
C3, Foxj1, Vsig4, Trem2

Set: GOBP_REGULATION_OF_HUMORAL_IMMUNE_RESPONSE
regulation of humoral immune response
Exact source: GO:0002920
